GO term: interleukin-23 receptor binding
Species: Macaca mulatta
Database: Gene Ontology annotations
Description: Binding to an interleukin-23 receptor.
Identifier: GO:0045519
Parent terms: is a cytokine receptor binding
Aspect: molecular function
Evidence codes: IEA electronic annotation

Genes annotated directly (2):
- IL12B (interleukin 12B): contributes to, IEA
- IL23A (interleukin 23 subunit alpha): contributes to, IEA
